Organism: Homo sapiens
Source: miEAA, GO Annotations indirect mature

microRNAs (137):
- hsa-let-7b-5p
- hsa-miR-101-3p
- hsa-miR-10b-5p
- hsa-miR-1179
- hsa-miR-124-3p
- hsa-miR-1277-3p
- hsa-miR-129-5p
- hsa-miR-130b-5p
- hsa-miR-133a-3p
- hsa-miR-139-5p
- hsa-miR-144-3p
- hsa-miR-146a-5p
- hsa-miR-153-5p
- hsa-miR-155-5p
- hsa-miR-15a-5p
- hsa-miR-15b-5p
- hsa-miR-16-5p
- hsa-miR-181a-5p
- hsa-miR-186-5p
- hsa-miR-18a-5p
- hsa-miR-1910-3p
- hsa-miR-193b-5p
- hsa-miR-195-5p
- hsa-miR-197-3p
- hsa-miR-200b-3p
- hsa-miR-200c-3p
- hsa-miR-204-5p
- hsa-miR-208a-5p
- hsa-miR-208b-5p
- hsa-miR-211-5p
- hsa-miR-218-5p
- hsa-miR-23b-3p
- hsa-miR-24-3p
- hsa-miR-2467-3p
- hsa-miR-25-3p
- hsa-miR-2681-5p
- hsa-miR-27b-3p
- hsa-miR-296-5p
- hsa-miR-302f
- hsa-miR-3064-3p
- hsa-miR-30a-3p
- hsa-miR-30a-5p
- hsa-miR-30b-5p
- hsa-miR-30c-5p
- hsa-miR-30d-3p
- hsa-miR-30d-5p
- hsa-miR-30e-3p
- hsa-miR-30e-5p
- hsa-miR-3133
- hsa-miR-3140-3p
- hsa-miR-32-3p
- hsa-miR-32-5p
- hsa-miR-320a-3p
- hsa-miR-320b
- hsa-miR-320c
- hsa-miR-320d
- hsa-miR-326
- hsa-miR-335-3p
- hsa-miR-34a-5p
- hsa-miR-34b-3p
- hsa-miR-34c-5p
- hsa-miR-3609
- hsa-miR-3622a-3p
- hsa-miR-3622b-3p
- hsa-miR-363-3p
- hsa-miR-367-3p
- hsa-miR-3680-3p
- hsa-miR-3714
- hsa-miR-375-3p
- hsa-miR-3923
- hsa-miR-410-3p
- hsa-miR-424-5p
- hsa-miR-4291
- hsa-miR-4310
- hsa-miR-4318
- hsa-miR-4429
- hsa-miR-4446-5p
- hsa-miR-4468
- hsa-miR-4474-3p
- hsa-miR-449a
- hsa-miR-450b-5p
- hsa-miR-4693-5p
- hsa-miR-4708-3p
- hsa-miR-4715-3p
- hsa-miR-4742-5p
- hsa-miR-4753-3p
- hsa-miR-4755-5p
- hsa-miR-4760-5p
- hsa-miR-4768-5p
- hsa-miR-4774-5p
- hsa-miR-4793-5p
- hsa-miR-490-3p
- hsa-miR-497-5p
- hsa-miR-5003-3p
- hsa-miR-5006-3p
- hsa-miR-507
- hsa-miR-5088-3p
- hsa-miR-515-5p
- hsa-miR-5196-3p
- hsa-miR-519d-5p
- hsa-miR-519e-5p
- hsa-miR-532-5p
- hsa-miR-545-3p
- hsa-miR-548ac
- hsa-miR-548ah-5p
- hsa-miR-548bb-3p
- hsa-miR-548d-3p
- hsa-miR-548h-3p
- hsa-miR-548z
- hsa-miR-557
- hsa-miR-5585-3p
- hsa-miR-561-3p
- hsa-miR-5695
- hsa-miR-6077
- hsa-miR-619-3p
- hsa-miR-623
- hsa-miR-627-3p
- hsa-miR-6511a-5p
- hsa-miR-6511b-5p
- hsa-miR-6761-3p
- hsa-miR-6765-3p
- hsa-miR-6809-3p
- hsa-miR-6809-5p
- hsa-miR-6811-5p
- hsa-miR-6814-5p
- hsa-miR-6815-3p
- hsa-miR-6833-3p
- hsa-miR-6838-5p
- hsa-miR-7-5p
- hsa-miR-7157-5p
- hsa-miR-8061
- hsa-miR-892a
- hsa-miR-9-3p
- hsa-miR-9-5p
- hsa-miR-92a-3p
- hsa-miR-92b-3p
- hsa-miR-935

microRNA set: MAML1-RBP-Jkappa- ICN1 complex (GO:0002193)
